Exogenous lipoid pneumonia
Homo sapiens, Enrichr library Rare Diseases GeneRIF ARCHS4 Predictions

Set type: genes associated with a disease
Resource: https://www.ncbi.nlm.nih.gov/gene/about-generif

Genes (200):
ARHGAP25, SIRPA, ACSL1, FGR, LILRB4, IGSF6, MYO1F, TMBIM1, CTSS, BCL3, MXD1, NAMPT, GBP2, GMIP, C3AR1, TNFRSF14, ABTB1, DDX60L, PILRA, STAT6, TNIP1, SLC7A7, C5AR1, NCKAP1L, FGL2,
EVI2B, TLR2, UNC93B1, FPR2, LITAF, SLCO2B1, CPPED1, VAV1, PIK3R5, TRIM25, CCR5, ARHGAP27, ELL, HLA-E, CD300LB, STEAP4, LAPTM5, IL10RA, DENND3, EHBP1L1, MOB3C, TCIRG1, TYMP, RIN3, STXBP2,
DPEP2, CD163, SQOR, CD4, PLEKHO2, TNFRSF1A, CASP5, SYK, P2RY13, PLCB2, SPI1, VSIR, TOM1, IL13RA1, SMAP2, IFI30, OSCAR, CYTH4, TNFAIP2, RNF19B, LYN, STX11, HK3, CSF2RB, LRRC25,
TLR4, ARHGAP30, VNN2, CTSH, IFNGR2, GLT1D1, EMILIN2, THEMIS2, NCF1, MAN2B1, IGF2R, ARAP1, PLBD1, NPL, CEACAM3, NCF4, CYP4F3, CTSZ, NCF1C, NCF2, KCNQ1, TEP1, FCGR3A, STK40, OGFRL1,
OGFR, CHST15, LILRB3, SLC11A1, FCGR2C, SIGLEC9, NOD2, DOK3, PTPRJ, CSF1R, TBXAS1, NCF1B, CLEC4E, LGALS9, PSAP, APOBR, MPEG1, AMPD3, IL17RA, MNDA, SIGLEC1, FCER1G, ITGAX, MS4A7, ADCY7,
MGAT1, HCLS1, FPR1, PLXNC1, LRP10, AP5B1, ADA2, ADAM8, LCP1, RPS6KA1, MYO9B, PTAFR, ITGAM, TREM1, TMEM127, NFAM1, ITM2B, CCR1, SLC43A2, SLC15A3, CLEC7A, PIK3AP1, ADGRE2, CXCL16, ARRB2,
KCNE3, GPSM3, NINJ1, SBNO2, HCK, RXRA, ALOX5, NADK, CEBPB, CYBB, TYROBP, WIPF1, FMNL1, AOAH, IRF1, SIRPB1, PPM1M, CD302, LILRB2, HLA-A, SIRPB2, NLRC4, VASP, C1QC, RNF149,
BCL6, MX2, TNFRSF10C, LILRA6, CYBA, EFHD2, IL6R, LRRK2, APOL6, CD14, FCGR2B, SSH2, GRN, AQP9, TNFSF13, CD68, TLR8, WAS, TLR1, FCGRT, PRKCD, SECTM1, ADGRE5, TNFRSF1B, PTPRE
